Organism: Homo sapiens
Source: Probes & Drugs

Targets (18):
- LDHA (lactate dehydrogenase A): biochemical pActivity 4.85
- TRPM8 (transient receptor potential cation channel subfamily M member 8): blocker; biochemical pActivity 6.8
- FAAH (fatty acid amide hydrolase): cellular pActivity 4.36
- GLRA1 (glycine receptor alpha 1): potentiator; cellular pActivity 5.89
- CNR1 (cannabinoid receptor 1): agonist, partial agonist; biochemical pActivity 7.35; cellular pActivity 7.75; drug target
- GLRA2 (glycine receptor alpha 2): potentiator
- GPR18 (G protein-coupled receptor 18): agonist; biochemical pActivity 6.02; cellular pActivity 5.47
- NR1I2 (nuclear receptor subfamily 1 group I member 2): biochemical pActivity 4.9; cellular pActivity 4.7
- ABHD12 (abhydrolase domain containing 12, lysophospholipase): cellular pActivity 4.94
- GPR55 (G protein-coupled receptor 55): agonist; biochemical pActivity 8.1; cellular pActivity 4.85
- CNR2 (cannabinoid receptor 2): biochemical pActivity 7.39
- ENPP2 (ectonucleotide pyrophosphatase/phosphodiesterase 2): biochemical pActivity 6.34
- DRD3 (dopamine receptor D3): cellular pActivity 7.99
- TRPA1 (transient receptor potential cation channel subfamily A member 1): agonist; biochemical pActivity 4.9; cellular pActivity 6.64
- GLRA3 (glycine receptor alpha 3): potentiator
- TRPV2 (transient receptor potential cation channel subfamily V member 2): activator; biochemical pActivity 4.85
- GPR183 (G protein-coupled receptor 183): cellular pActivity 7.42
- ABHD6 (abhydrolase domain containing 6, acylglycerol lipase): cellular pActivity 4.32

Compound: DRONABINOL
